# collecting duct development (GO:0072044)

Organism: Homo sapiens
Source: miEAA, GO Annotations indirect mature

microRNAs (37):
hsa-miR-4276 hsa-miR-6733-3p hsa-miR-6777-3p hsa-miR-6848-3p hsa-miR-6722-3p hsa-miR-335-5p hsa-miR-4632-3p hsa-miR-6795-5p hsa-miR-181d-3p hsa-miR-7111-5p hsa-miR-6845-3p hsa-miR-30e-3p hsa-miR-6895-3p hsa-miR-128-2-5p hsa-miR-558 hsa-miR-6132 hsa-miR-128-1-5p hsa-miR-1976 hsa-miR-4723-5p hsa-miR-6843-3p hsa-miR-885-5p hsa-miR-3175 hsa-miR-5698 hsa-miR-1909-3p hsa-miR-30a-3p
hsa-miR-3189-5p hsa-miR-6887-5p hsa-miR-6731-5p hsa-miR-6499-5p hsa-miR-6781-5p hsa-miR-4302 hsa-miR-8085 hsa-miR-8073 hsa-miR-30d-3p hsa-miR-6836-5p hsa-miR-6870-5p hsa-miR-221-5p
